# diabetic polyneuropathy

Organism: Mus musculus
Source: Alliance of Genome Resources disease annotations
Evidence codes: IEA electronic annotation

Associated genes (1):
- Ager (advanced glycosylation end product-specific receptor): marker via orthology, IEA based on AGER (Hsa)

Identifier: DOID:12785
Synonyms: diabetes mellitus with polyneuropathy; polyneuropathy in diabetes
Parent terms: is a diabetic neuropathy
